thrombocyte differentiation
Danio rerio, ZFIN single-gene phenotypes, by affected structure or process

The process in which a relatively unspecialized myeloid precursor cell acquires the specialized features of a thrombocyte, a nucleated cell found in all vertebrates but mammals involved in hemostasis.

Identifier: GO:0002574
Parent terms: is a myeloid cell differentiation
Aspect: biological process

Genes whose perturbation gives this phenotype (5):
- rgs18 (regulator of G protein signaling 18): (disrupted) la2Tg + MO1-rgs18 ZDB-PUB-120207-16; (disrupted) la2Tg + MO3-rgs18 ZDB-PUB-120207-16; (disrupted) la2Tg + MO2-rgs18 ZDB-PUB-120207-16
- gba1 (glucosylceramidase beta 1): (decreased occurrence) la2Tg + MO2-gba1 ZDB-PUB-141019-3
- rasa3 (RAS p21 protein activator 3): (disrupted) la2Tg + MO1-rasa3 ZDB-PUB-120718-7; (disrupted) la2Tg + MO2-rasa3 ZDB-PUB-120718-7; (disrupted) la2Tg + MO1-rasa3 + MO2-rasa3 ZDB-PUB-120718-7
- med12 (mediator complex subunit 12): (process quality) med12<gl10/gl10> ZDB-PUB-110914-17
- mastl (microtubule associated serine/threonine kinase-like): (disrupted) la2Tg + MO1-mastl ZDB-PUB-090526-28; (disrupted) la2Tg + MO2-mastl ZDB-PUB-090526-28
